Relations of Homo sapiens AP5M1 in MSigDB transcription factor motif sets, through Pathway Commons

AP5M1 has its expression controlled by ELK1; ETV7; FOXO4; GABPA; GABPB1; GABPB2; MYOD1; MYOG; POU2F1; REPIN1; SOX9; UBP1; VSX1.